Organism: Homo sapiens
Source: TFLink, small-scale evidence

Targets (3):
- LHCGR (luteinizing hormone/choriogonadotropin receptor): inferred by curator [TRRUST]; PMID 29087512, 11682620
- OXT (oxytocin/neurophysin I prepropeptide): inferred by curator [TRRUST]; PMID 17054912, 29087512
- CYP21A2 (cytochrome P450 family 21 subfamily A member 2): electrophoretic mobility shift assay, inferred by curator [HTRI]; PMID 11478808, 22900683

Transcription factor: NR2C2 (nuclear receptor subfamily 2 group C member 2)
